Down syndrome
Mus musculus, Alliance of Genome Resources disease annotations

A chromosomal duplication syndrome that is characterized by flat-looking facial features and weak muscle tone (hypotonia) in infancy and is caused by trisomy of all or a critical portion of chromosome 21 and is associated with intellectual disability.

Identifier: DOID:14250
Synonyms: 47,XX,+21; 47,XY,+21; complete trisomy 21 syndrome; Down's syndrome; Down's syndrome - trisomy 21; Downs syndrome
Parent terms: is a intellectual disability; is a Trisomy; is a Multiple Abnormalities
Child terms with annotated genes: transient myeloproliferative syndrome (1); myeloid leukemia associated with Down Syndrome (1)
Evidence codes: IEA electronic annotation; TAS traceable author statement

Associated genes (51):
- Meis1 (Meis homeobox 1): implicated via orthology, IEA based on CUP9 (Sce)
- Itsn1 (intersectin 1 (SH3 domain protein 1A)): implicated via orthology, IEA based on Dap160 (Dme)
- Ercc2 (excision repair cross-complementing rodent repair deficiency, complementation group 2): marker via orthology, IEA based on ERCC2 (Hsa)
- Hnmt (histamine N-methyltransferase): marker via orthology, IEA based on HNMT (Hsa)
- Rplp0 (ribosomal protein lateral stalk subunit P0): marker via orthology, IEA based on Rplp0 (Rno)
- Mthfr (methylenetetrahydrofolate reductase): implicated via orthology, IEA based on MTHFR (Hsa)
- Fxr1 (FMR1 autosomal homolog 1): implicated via orthology, IEA based on Fmr1 (Dme)
- Rcan1 (regulator of calcineurin 1): implicated via orthology, IEA based on RCAN1 (Hsa), rcan-1 (Cel), sra (Dme)
- Ercc3 (excision repair cross-complementing rodent repair deficiency, complementation group 3): marker via orthology, IEA based on ERCC3 (Hsa)
- Rcan2 (regulator of calcineurin 2): implicated via orthology, IEA based on rcan-1 (Cel), sra (Dme)
- Mthfd1 (methylenetetrahydrofolate dehydrogenase (NADP+ dependent), methenyltetrahydrofolate cyclohydrolase, formyltetrahydrofolate synthase): marker via orthology, IEA based on MTHFD1 (Hsa) | implicated via orthology, IEA based on MTHFD1 (Hsa)
- Gdi2 (GDP dissociation inhibitor 2): marker via orthology, IEA based on GDI2 (Hsa)
- Hspd1 (heat shock protein 1 (chaperonin)): marker via orthology, IEA based on HSPD1 (Hsa)
- Fxr2 (FMR1 autosomal homolog 2): implicated via orthology, IEA based on Fmr1 (Dme)
- Fabp3 (fatty acid binding protein 3, muscle and heart): marker via orthology, IEA based on FABP3 (Hsa)
- Ctss (cathepsin S): marker via orthology, IEA based on CTSS (Hsa)
- Cbs (cystathionine beta-synthase): implicated via orthology, IEA based on CYS4 (Sce)
- Meis3 (Meis homeobox 3): implicated via orthology, IEA based on CUP9 (Sce)
- Igfbp3 (insulin-like growth factor binding protein 3): marker via orthology, IEA based on IGFBP3 (Hsa)
- Reln (reelin): marker via orthology, IEA based on RELN (Hsa)
- Neo1 (neogenin): implicated via orthology, IEA based on fra (Dme)
- Dscam (DS cell adhesion molecule): implicated via orthology, IEA based on Dscam1 (Dme)
- Timp1 (tissue inhibitor of metalloproteinase 1): marker via orthology, IEA based on TIMP1 (Hsa)
- Dyrk1b (dual-specificity tyrosine phosphorylation regulated kinase 1b): implicated via orthology, IEA based on mbk-1 (Cel), mnb (Dme)
- Sod1 (superoxide dismutase 1, soluble): implicated via orthology, IEA based on SOD1 (Hsa)
- Actr1a (ARP1 actin-related protein 1A, centractin alpha): marker via orthology, IEA based on ACTR1A (Hsa)
- Tuba1a (tubulin, alpha 1A): marker via orthology, IEA based on TUBA1A (Hsa)
- Brip1 (BRCA1 interacting protein C-terminal helicase 1): marker via orthology, IEA based on BRIP1 (Hsa)
- Rcan3 (regulator of calcineurin 3): implicated via orthology, IEA based on rcan-1 (Cel), sra (Dme)
- Synj2 (synaptojanin 2): implicated via orthology, IEA based on Synj (Dme), unc-26 (Cel)
- Pcnt (pericentrin (kendrin)): marker via orthology, IEA based on PCNT (Hsa)
- Dyrk2 (dual-specificity tyrosine phosphorylation regulated kinase 2): implicated via orthology, IEA based on mbk-2 (Cel)
- Fmr1 (fragile X messenger ribonucleoprotein 1): implicated via orthology, IEA based on Fmr1 (Dme)
- Snap25 (synaptosomal-associated protein 25): implicated via orthology, IEA based on SNAP25 (Hsa)
- Dyrk1a (dual-specificity tyrosine phosphorylation regulated kinase 1a): implicated, TAS (Tg(Dyrk1a)189N3Yah) PMID:22293606; TAS (Tg(MT1A-Dyrk1a)9Xest) PMID:18940310; TAS (Tg(MT1A-Dyrk1a)33Xest) PMID:11555628; 1 more | implicated via orthology, IEA based on DYRK1A (Hsa), Dyrk1a (Rno), mbk-1 (Cel), mnb (Dme) | marker via orthology, IEA based on DYRK1A (Hsa)
- Dcc (DCC netrin 1 receptor): implicated via orthology, IEA based on fra (Dme)
- Dbn1 (drebrin 1): marker via orthology, IEA based on DBN1 (Hsa)
- Synj1 (synaptojanin 1): implicated via orthology, IEA based on Synj (Dme), unc-26 (Cel)
- Dyrk3 (dual-specificity tyrosine phosphorylation regulated kinase 3): implicated via orthology, IEA based on mbk-2 (Cel)
- Arpc4 (actin related protein 2/3 complex, subunit 4): marker via orthology, IEA based on ARPC4 (Hsa)
- Srsf4 (serine and arginine-rich splicing factor 4): marker via orthology, IEA based on SRSF4 (Hsa)
- Dop1b (DOP1 leucine zipper like protein B): implicated via orthology, IEA based on pad-1 (Cel)
- Dscaml1 (DS cell adhesion molecule like 1): implicated via orthology, IEA based on Dscam1 (Dme)
- Mmp9 (matrix metallopeptidase 9): implicated via orthology, IEA based on MMP9 (Hsa)
- Meis2 (Meis homeobox 2): implicated via orthology, IEA based on CUP9 (Sce)
- Pofut2 (protein O-fucosyltransferase 2): implicated via orthology, IEA based on pad-2 (Cel)
- Bnip1 (BCL2/adenovirus E1B interacting protein 1): marker via orthology, IEA based on BNIP1 (Hsa)
- Dop1a (DOP1 leucine zipper like protein A): implicated via orthology, IEA based on pad-1 (Cel)
- Napb (N-ethylmaleimide sensitive fusion protein attachment protein beta): marker via orthology, IEA based on NAPB (Hsa)
- Itsn2 (intersectin 2): implicated via orthology, IEA based on Dap160 (Dme)
- Gart (phosphoribosylglycinamide formyltransferase): marker via orthology, IEA based on GART (Hsa)

Further genes annotated to more specific terms (1):
Gata1
